Gene set: SIN3A_H1-hESC_hg19_3 (part 4 of 4)
Species: Homo sapiens
Database: Harmonizome dataset ENCODE Transcription Factor Binding Site Profiles
Set type: transcription factor binding site profile
Association: gene-transcription factor binding site profile associations by binding of transcription factor near transcription start site of gene in cell line
Measurement: transcription factor DNA-binding by ChIP-seq

Genes, continued:
NOL9, NOLC1, NOM1, NOMO2, NONO, NOP10, NOP14, NOP14-AS1, NOP16, NOP2, NOP53, NOP56, NOP58, NOP9, NOPCHAP1, NOS1, NOS1AP, NOS3, NOSIP, NOTCH1, NOTCH2, NOTCH2NLA, NOTCH3, NOTO, NOTUM,
NOVA1, NOVA2, NOXA1, NOXO1, NPAS1, NPAS2, NPAS3, NPAS4, NPAT, NPB, NPBWR1, NPC1, NPC2, NPDC1, NPEPL1, NPEPPS, NPFFR1, NPHP1, NPHP3, NPHP3-ACAD11, NPHP3-AS1, NPHP4, NPHS1, NPHS2, NPL,
NPLOC4, NPM1, NPM2, NPM3, NPNT, NPPA-AS1, NPPB, NPPC, NPR1, NPR2, NPR3, NPRL2, NPRL3, NPTN, NPTX1, NPTX2, NPTXR, NPW, NPY, NPY1R, NPY2R, NPY4R, NPY5R, NQO1, NQO2,
NR1D1, NR1D2, NR1H2, NR1H3, NR1I2, NR2C1, NR2C2, NR2C2AP, NR2E1, NR2F1, NR2F2, NR2F6, NR3C2, NR4A1, NR4A2, NR4A3, NR5A2, NR6A1, NRADDP, NRARP, NRAS, NRBF2, NRBP1, NRBP2, NRCAM,
NRDC, NRDE2, NRF1, NRG1, NRG2, NRG3, NRGN, NRIP1, NRIP2, NRIP3, NRK, NRM, NRN1, NRN1L, NRP1, NRP2, NRSN1, NRSN2, NRTN, NRXN1, NRXN2, NSA2, NSD1, NSDHL, NSFL1C,
NSG1, NSG2, NSL1, NSMAF, NSMCE2, NSMCE3, NSMCE4A, NSMF, NSRP1, NSUN2, NSUN3, NSUN4, NSUN5, NSUN6, NSUN7, NT5C, NT5C1A, NT5C2, NT5C3A, NT5C3B, NT5DC1, NT5DC2, NT5DC3, NT5E, NT5M,
NTAN1, NTF3, NTHL1, NTMT1, NTN1, NTN3, NTN4, NTNG1, NTNG2, NTPCR, NTRK1, NTRK2, NTRK3, NTSR1, NTSR2, NUAK1, NUAK2, NUB1, NUBP1, NUBP2, NUBPL, NUCB1, NUCB2, NUCKS1, NUCLEOLIN,
NUDC, NUDCD1, NUDCD2, NUDCD3, NUDT1, NUDT10, NUDT11, NUDT12, NUDT13, NUDT14, NUDT15, NUDT16, NUDT16L1, NUDT16L2P, NUDT17, NUDT18, NUDT19, NUDT2, NUDT21, NUDT22, NUDT3, NUDT4, NUDT4B, NUDT5, NUDT6,
NUDT7, NUDT8, NUDT9, NUF2, NUFIP1, NUFIP2, NUMA1, NUMB, NUMBL, NUP107, NUP133, NUP153, NUP155, NUP160, NUP188, NUP205, NUP210, NUP214, NUP35, NUP37, NUP42, NUP43, NUP50, NUP54, NUP58,
NUP62, NUP62CL, NUP85, NUP88, NUP93, NUP98, NUS1, NUSAP1, NUTF2, NVL, NWD2, NXF1, NXN, NXNL2, NXPE3, NXPH1, NXPH2, NXPH3, NXPH4, NXT1, NXT2, NYAP1, NYAP2, NYNRIN, OAF,
OARD1, OAS3, OAT, OAZ1, OAZ2, OAZ3, OBI1, OBSL1, OC90, OCA2, OCEL1, OCIAD1, OCIAD2, OCLN, OCRL, ODAD1, ODAD2, ODAD3, ODC1, ODF2, ODF2L, ODR4, OFD1, OGA, OGDH,
OGDHL, OGFOD1, OGFOD2, OGFOD3, OGFR, OGFRL1, OGG1, OGT, OIP5, OIP5-AS1, OLA1, OLFM1, OLFM2, OLFM3, OLFML2A, OLFML2B, OLFML3, OLIG1, OLIG2, OLIG3, OLMALINC, OMA1, ONECUT1, ONECUT2, OPA1,
OPA3, OPCML, OPHN1, OPLAH, OPN3, OPRD1, OPRK1, OPRL1, OPRM1, OPTN, OR2A14, OR2L13, ORAI1, ORAI2, ORAI3, ORC1, ORC2, ORC3, ORC4, ORC5, ORC6, ORMDL1, ORMDL2, ORMDL3, OS9,
OSBP, OSBP2, OSBPL10, OSBPL11, OSBPL1A, OSBPL2, OSBPL3, OSBPL5, OSBPL6, OSBPL7, OSBPL8, OSBPL9, OSCP1, OSER1, OSGEP, OSGEPL1, OSGIN1, OSGIN2, OSMR, OSR1, OSR2, OST4, OSTC, OSTF1, OSTM1,
OTOP1, OTOP2, OTOP3, OTOS, OTP, OTUB1, OTUB2, OTUD1, OTUD3, OTUD4, OTUD5, OTUD6B, OTUD7B, OTULIN, OTULINL, OTX1, OTX2, OTX2-AS1, OVCA2, OVOL1, OVOL2, OXA1L, OXCT1, OXGR1, OXLD1,
OXNAD1, OXR1, OXSM, OXSR1, OXTR, P2RX4, P2RX5, P2RX5-TAX1BP3, P2RX6, P2RX6P, P2RX7, P2RY1, P2RY11, P2RY2, P2RY6, P3H1, P3H2, P3H3, P3H4, P4HA1, P4HA2, P4HA3, P4HB, P4HTM, PA2G4,
PAAF1, PABIR1, PABIR2, PABIR3, PABPC1, PABPC1L, PABPC4, PABPC4L, PABPC5, PABPN1, PACRG, PACRGL, PACS1, PACS2, PACSIN1, PACSIN2, PACSIN3, PADI2, PAF1, PAFAH1B1, PAFAH1B2, PAFAH1B3, PAFAH2, PAG1, PAGR1,
PAH, PAICS, PAIP1, PAIP2, PAIP2B, PAK1, PAK1IP1, PAK2, PAK3, PAK4, PAK5, PAK6-AS1, PALB2, PALD1, PALM, PALM2AKAP2, PALM3, PALS1, PALS2, PAM, PAM16, PAMR1, PAN2, PAN3, PAN3-AS1,
PANK1, PANK2, PANK3, PANK4, PANX1, PANX2, PAPLN, PAPOLA, PAPOLG, PAPPA, PAPSS1, PAPSS2, PAQR3, PAQR4, PAQR5, PAQR8, PAQR9, PARD3, PARD3B, PARD6A, PARD6B, PARK7, PARL, PARM1, PARN,
PARP1, PARP10, PARP11, PARP12, PARP14, PARP15, PARP16, PARP2, PARP3, PARP4, PARP6, PARP8, PARP9, PARPBP, PARS2, PARVA, PASK, PATJ, PATL1, PATZ1, PAWR, PAX1, PAX2, PAX5, PAX6,
PAX6-AS1, PAX7, PAX8, PAX9, PAXBP1, PAXBP1-AS1, PAXIP1, PAXX, PBDC1, PBK, PBLD, PBRM1, PBX1, PBX2, PBX3, PBX4, PBXIP1, PC, PCBD1, PCBD2, PCBP1, PCBP1-AS1, PCBP2, PCBP4, PCCA,
PCCB, PCDH1, PCDH10, PCDH12, PCDH17, PCDH18, PCDH19, PCDH20, PCDH7, PCDH8, PCDH9, PCDHA10, PCDHA11, PCDHA12, PCDHA13, PCDHA2, PCDHA4, PCDHA8, PCDHAC1, PCDHAC2, PCDHB1, PCDHB2, PCDHGA10, PCDHGB6, PCDHGB7,
PCDHGC3, PCDHGC4, PCED1A, PCF11, PCGF1, PCGF2, PCGF3, PCGF5, PCGF6, PCID2, PCIF1, PCK2, PCLAF, PCLO, PCM1, PCMT1, PCMTD1, PCMTD2, PCNA, PCNA-AS1, PCNP, PCNT, PCNX1, PCNX2, PCNX3,
PCNX4, PCOLCE, PCOLCE2, PCOTH, PCP4, PCP4L1, PCSK1, PCSK1N, PCSK2, PCSK4, PCSK5, PCSK7, PCSK9, PCTP, PCYOX1, PCYOX1L, PCYT1A, PCYT2, PDAP1, PDCD1, PDCD10, PDCD11, PDCD2, PDCD2L, PDCD4,
PDCD5, PDCD6, PDCD6IP, PDCD7, PDCL, PDCL3, PDE10A, PDE12, PDE1B, PDE1C, PDE2A, PDE3A, PDE3B, PDE4A, PDE4B, PDE4DIP, PDE5A, PDE6B, PDE6D, PDE7A, PDE8A, PDE8B, PDE9A, PDF, PDGFA,
PDGFB, PDGFC, PDGFD, PDGFRA, PDGFRB, PDGFRL, PDHA1, PDHB, PDHX, PDIA3, PDIA4, PDIA5, PDIA6, PDIK1L, PDK1, PDK2, PDK3, PDK4, PDLIM1, PDLIM2, PDLIM3, PDLIM4, PDLIM5, PDLIM7, PDP1,
PDP2, PDPK1, PDPN, PDPR, PDRG1, PDS5A, PDS5B, PDSS1, PDSS2, PDX1, PDXDC1, PDXDC2P-NPIPB14P, PDXK, PDXP, PDZD11, PDZD4, PDZD7, PDZD8, PDZD9, PDZRN3, PDZRN4, PEA15, PEAK1, PEAK3, PEAR1,
PEBP1, PECR, PEF1, PEG10, PELI1, PELI2, PELI3, PELO, PELP1, PEMT, PENK, PEPD, PER1, PER2, PER3, PERP, PES1, PET100, PET117, PEX1, PEX10, PEX11A, PEX11B, PEX11G, PEX12,
PEX13, PEX14, PEX16, PEX19, PEX2, PEX26, PEX3, PEX39, PEX5, PEX5L, PEX6, PEX7, PFAS, PFDN1, PFDN2, PFDN4, PFDN5, PFKFB2, PFKFB3, PFKFB4, PFKL, PFKM, PFKP, PFN1, PFN2,
PFN4, PGAM1, PGAM2, PGAP1, PGAP2, PGAP3, PGBD1, PGBD4, PGCKA1, PGD, PGF, PGGHG, PGGT1B, PGK1, PGLS, PGM1, PGM2, PGM2L1, PGM3, PGP, PGPEP1, PGR, PGRMC1, PGRMC2, PGS1,
PHACTR4, PHAF1, PHAX, PHB1, PHB2, PHC1, PHC3, PHETA1, PHF1, PHF10, PHF11, PHF12, PHF13, PHF14, PHF19, PHF2, PHF20, PHF20L1, PHF21A, PHF21B, PHF23, PHF24, PHF5A, PHF6, PHF7,
PHF8, PHGDH, PHIP, PHKA1, PHKA2, PHKB, PHKG2, PHLDA1, PHLDA2, PHLDA3, PHLDB1, PHLDB3, PHLPP1, PHOSPHO1, PHOSPHO2, PHOSPHO2-KLHL23, PHOX2A, PHOX2B, PHPT1, PHRF1, PHTF1, PHTF2, PHYH, PHYHD1, PHYHIP,
PHYHIPL, PHYKPL, PI4K2A, PI4K2B, PI4KA, PI4KB, PIANP, PIAS1, PIAS2, PIAS3, PIAS4, PIBF1, PICALM, PICK1, PID1, PIDD1, PIERCE1, PIEZO1, PIEZO2, PIF1, PIGA, PIGB, PIGC, PIGF, PIGG,
PIGH, PIGK, PIGL, PIGM, PIGN, PIGO, PIGP, PIGQ, PIGS, PIGT, PIGU, PIGV, PIGW, PIGX, PIGY, PIGZ, PIH1D1, PIH1D2, PIK3AP1, PIK3C3, PIK3CA, PIK3CD, PIK3CD-AS1, PIK3IP1, PIK3R1,
PIK3R2, PIK3R3, PIK3R4, PIK3R5, PIKFYVE, PILRB, PIM1, PIM2, PIM3, PIMREG, PIN1, PIN4, PINK1, PINX1, PIP4K2A, PIP4K2B, PIP4K2C, PIP5K1A, PIP5K1B, PIP5K1C, PIP5KL1, PIPOX, PIR, PISD, PITHD1,
PITPNA, PITPNB, PITPNC1, PITPNM1, PITPNM3, PITRM1, PITX1, PITX2, PITX3, PJA1, PJA2, PJVK, PKD1, PKD2, PKDCC, PKDREJ, PKHD1L1, PKIA, PKIB, PKIG, PKM, PKMYT1, PKN1, PKN2, PKN3,
PKNOX1, PKNOX2, PKP1, PKP2, PKP3, PKP4, PLA2G12A, PLA2G12B, PLA2G15, PLA2G3, PLA2G4A, PLA2G4C, PLA2G6, PLA2G7, PLA2R1, PLAA, PLAAT1, PLAAT3, PLAAT5, PLAG1, PLAGL1, PLAGL2, PLAT, PLAU, PLAUR,
PLBD1, PLBD2, PLCB1, PLCB3, PLCB4, PLCD1, PLCD3, PLCD4, PLCG1, PLCG2, PLCL1, PLCL2, PLCXD1, PLCXD2, PLCXD3, PLD1, PLD2, PLD3, PLD5, PLEC, PLEKHA1, PLEKHA2, PLEKHA3, PLEKHA5, PLEKHA6,
PLEKHA7, PLEKHA8, PLEKHA8P1, PLEKHB1, PLEKHB2, PLEKHD1, PLEKHF1, PLEKHF2, PLEKHG1, PLEKHG2, PLEKHG3, PLEKHG4, PLEKHG5, PLEKHG6, PLEKHH1, PLEKHH2, PLEKHH3, PLEKHJ1, PLEKHM1P1, PLEKHM2, PLEKHM3, PLEKHN1, PLEKHO1, PLEKHO2, PLGRKT,
PLIN2, PLIN3, PLIN5, PLK1, PLK2, PLK3, PLK4, PLLP, PLOD1, PLOD2, PLOD3, PLP2, PLPBP, PLPP1, PLPP2, PLPP3, PLPP4, PLPP5, PLPP6, PLPP7, PLPPR1, PLPPR2, PLPPR3, PLPPR4, PLPPR5,
PLRG1, PLS1, PLS3, PLSCR1, PLSCR3, PLSCR4, PLTP, PLXDC1, PLXDC2, PLXNA2, PLXNA3, PLXNA4, PLXNB1, PLXNB2, PLXNB3, PLXNC1, PLXND1, PM20D2, PMAIP1, PMEL, PMEPA1, PMF1, PMF1-BGLAP, PML, PMM1,
PMM2, PMPCA, PMPCB, PMS1, PMS2, PMS2P1, PMS2P3, PMS2P4, PMS2P5, PMVK, PNCK, PNISR, PNKD, PNKP, PNMA1, PNMA2, PNMA8A, PNMA8B, PNMT, PNN, PNO1, PNP, PNPLA2, PNPLA3, PNPLA4,
PNPLA5, PNPLA6, PNPLA7, PNPLA8, PNPT1, PNRC1, PNRC2, POC1A, POC1B, POC1B-GALNT4, POC5, PODN, PODNL1, PODXL, PODXL2, POFUT1, POFUT2, POFUT3, POFUT4, POGK, POGLUT1, POGLUT2, POGLUT3, POGZ, POLA1,
POLA2, POLB, POLD1, POLD2, POLD3, POLD4, POLDIP2, POLDIP3, POLE2, POLE3, POLE4, POLG, POLG2, POLH, POLI, POLK, POLL, POLM, POLQ, POLR1A, POLR1B, POLR1C, POLR1D, POLR1E, POLR1G,
POLR2A, POLR2B, POLR2C, POLR2D, POLR2E, POLR2F, POLR2G, POLR2H, POLR2I, POLR2J, POLR2J3, POLR2J4, POLR2K, POLR2L, POLR2M, POLR3A, POLR3B, POLR3C, POLR3D, POLR3E, POLR3F, POLR3G, POLR3GL, POLR3H, POLR3K,
POLRMT, POM121, POM121C, POM121L2, POMC, POMGNT1, POMGNT2, POMK, POMP, POMT1, POMT2, POMZP3, PON2, POP1, POP4, POP5, POP7, POPDC1, POPDC1-AS1, POPDC3, POR, PORCN, POT1, POTEKP, POU2AF3,
POU2F1, POU2F2, POU3F1, POU3F2, POU3F3, POU3F4, POU4F1, POU4F2, POU4F3, POU6F1, POU6F2, PP12613, PP14571, PPA1, PPA2, PPAN, PPAN-P2RY11, PPARA, PPARD, PPARG, PPARGC1A, PPARGC1B, PPAT, PPCDC, PPCS,
PPDPF, PPFIA1, PPFIA2, PPFIA3, PPFIBP1, PPFIBP2, PPHLN1, PPIA, PPIB, PPIC, PPID, PPIE, PPIEL, PPIF, PPIG, PPIH, PPIL1, PPIL2, PPIL3, PPIL4, PPIL6, PPL, PPM1B, PPM1D, PPM1E,
PPM1F, PPM1G, PPM1H, PPM1J, PPM1K, PPM1L, PPM1M, PPM1N, PPME1, PPOX, PPP1CA, PPP1CB, PPP1CC, PPP1R12A, PPP1R12B, PPP1R12C, PPP1R13B, PPP1R13L, PPP1R14A, PPP1R14B, PPP1R14C, PPP1R15A, PPP1R15B, PPP1R16A, PPP1R16B,
PPP1R17, PPP1R1A, PPP1R1B, PPP1R2, PPP1R21, PPP1R26, PPP1R27, PPP1R35, PPP1R37, PPP1R3B, PPP1R3C, PPP1R3D, PPP1R3E, PPP1R3F, PPP1R3G, PPP1R42, PPP1R7, PPP1R8, PPP1R9A, PPP1R9B, PPP2CA, PPP2CB, PPP2R1A, PPP2R1B, PPP2R2A,
PPP2R2C, PPP2R3A, PPP2R3B, PPP2R3C, PPP2R5A, PPP2R5B, PPP2R5C, PPP2R5D, PPP2R5E, PPP3CA, PPP3CA-DT, PPP3CB, PPP3CC, PPP3R1, PPP4C, PPP4R1, PPP4R1L, PPP4R2, PPP4R4, PPP5C, PPP6C, PPP6R1, PPP6R2, PPP6R3, PPRC1,
PPT1, PPTC7, PPWD1, PQBP1, PRADC1, PRAF2, PRC1, PRCC, PRCD, PRCP, PRDM1, PRDM10, PRDM10-DT, PRDM12, PRDM13, PRDM14, PRDM15, PRDM16, PRDM2, PRDM4, PRDM5, PRDM6, PRDM8, PRDX1, PRDX2,
PRDX3, PRDX4, PRDX5, PRDX6, PREB, PRECSIT, PRELID1, PRELID2, PREP, PREPL, PREX1, PREX2, PRG3, PRH1-PRR4, PRICKLE1, PRICKLE2, PRICKLE3, PRICKLE4, PRIM1, PRIM2, PRIMA1, PRIMPOL, PRKAA1, PRKAA2, PRKAB1,
PRKAB2, PRKACA, PRKACB, PRKAG1, PRKAG2, PRKAR1A, PRKAR1B, PRKAR2A, PRKAR2B, PRKCA, PRKCB, PRKCD, PRKCE, PRKCG, PRKCH, PRKCI, PRKCQ, PRKCSH, PRKCZ, PRKD1, PRKD2, PRKDC, PRKG1, PRKN, PRKRA,
PRKRIP1, PRKX, PRLHR, PRLR, PRMT1, PRMT2IP, PRMT3, PRMT5, PRMT6, PRMT7, PRMT8, PRMT9, PRNP, PROB1, PROCA1, PROCR, PRODH, PROK2, PROKR1, PROM1, PRORP, PRORSD1P, PROS1, PROSER1, PROSER2,
PROSER3, PROX1, PRP4K, PRPF18, PRPF19, PRPF3, PRPF31, PRPF38A, PRPF38B, PRPF39, PRPF4, PRPF40A, PRPF40B, PRPF6, PRPF8, PRPH, PRPS1, PRPS2, PRPSAP1, PRPSAP2, PRR11, PRR12, PRR13, PRR14, PRR14L,
PRR15, PRR15L, PRR16, PRR18, PRR19, PRR29, PRR5, PRR5-ARHGAP8, PRR7, PRRC1, PRRC2C, PRRG1, PRRG2, PRRG3, PRRG4, PRRT1, PRRT2, PRRT3, PRRT4, PRRX1, PRRX2, PRSS12, PRSS22, PRSS23, PRSS27,
PRSS30P, PRSS35, PRSS36, PRSS45P, PRSS48, PRSS50, PRSS56, PRSS8, PRTFDC1, PRTG, PRUNE1, PRUNE2, PRX, PRXL2A, PRXL2B, PRXL2C, PSAP, PSAT1, PSCA, PSD, PSD2, PSD3, PSEN1, PSEN2, PSENEN,
PSIP1, PSKH1, PSMA1, PSMA2, PSMA3, PSMA3-AS1, PSMA4, PSMA5, PSMA6, PSMA7, PSMA8, PSMB1, PSMB10, PSMB2, PSMB3, PSMB4, PSMB5, PSMB6, PSMB7, PSMB8, PSMC1, PSMC2, PSMC3, PSMC3IP, PSMC4,
PSMC5, PSMC6, PSMD1, PSMD10, PSMD11, PSMD12, PSMD13, PSMD14, PSMD2, PSMD3, PSMD4, PSMD5, PSMD6, PSMD7, PSMD8, PSMD9, PSME1, PSME2, PSME3, PSME3IP1, PSME4, PSMF1, PSMG1, PSMG2, PSMG3,
PSMG4, PSORS1C2, PSPC1, PSPH, PSRC1, PSTK, PSTPIP2, PTAR1, PTBP1, PTBP2, PTBP3, PTCD1, PTCD2, PTCD3, PTCH1, PTCH2, PTCHD1, PTCHD4, PTDSS1, PTDSS2, PTEN, PTENP1, PTER, PTF1A, PTGDR,
PTGDS, PTGER1, PTGER2, PTGER3, PTGER4, PTGES2, PTGES3, PTGFR, PTGFRN, PTGIS, PTGR1, PTGR2, PTGS1, PTGS2, PTH2, PTH2R, PTHLH, PTK2, PTK2B, PTK6, PTK7, PTMA, PTMS, PTN, PTOV1,
PTP4A1, PTP4A2, PTPA, PTPDC1, PTPMT1, PTPN1, PTPN11, PTPN12, PTPN13, PTPN14, PTPN18, PTPN2, PTPN21, PTPN23, PTPN3, PTPN4, PTPN5, PTPN6, PTPN9, PTPRC, PTPRCAP, PTPRD, PTPRE, PTPRF, PTPRG,
PTPRJ, PTPRK, PTPRM, PTPRN, PTPRN2, PTPRO, PTPRR, PTPRS, PTPRT, PTPRU, PTPRVP, PTPRZ1, PTRH1, PTRH2, PTRHD1, PTS, PTTG1, PTTG1IP, PTX3, PUDP, PUF60, PUM1, PUM3, PURA, PURB,
PURG, PUS1, PUS10, PUS3, PUS7, PUS7L, PUSL1, PVALB, PVALEF, PVR, PVT1, PWP1, PWP2, PWWP2A, PWWP2B, PXDC1, PXDN, PXK, PXMP4, PXN, PXT1, PXYLP1, PYCARD, PYCR1, PYCR2,
PYCR3, PYDC1, PYGB, PYGL, PYGM, PYGO1, PYGO2, PYROXD1, PYROXD2, PYY, PYY2, QARS, QDPR, QKI, QPCT, QPCTL, QPRT, QRFP, QRFPR, QRICH1, QRSL1, QSER1, QSOX1, QSOX2, QTMAN,
QTRT1, QTRT2, R3HCC1, R3HCC1L, R3HDM1, R3HDM4, RAB10, RAB11A, RAB11B, RAB11FIP1, RAB11FIP2, RAB11FIP3, RAB11FIP4, RAB11FIP5, RAB12, RAB13, RAB14, RAB15, RAB17, RAB18, RAB19, RAB1A, RAB1B, RAB20, RAB21,
RAB22A, RAB23, RAB24, RAB25, RAB26, RAB27A, RAB27B, RAB28, RAB29, RAB2A, RAB2B, RAB30, RAB31, RAB32, RAB33A, RAB33B, RAB34, RAB35, RAB36, RAB37, RAB38, RAB39A, RAB39B, RAB3A, RAB3B,
RAB3C, RAB3D, RAB3GAP1, RAB3GAP2, RAB3IL1, RAB3IP, RAB40B, RAB40C, RAB42, RAB43, RAB4A, RAB4B, RAB4B-EGLN2, RAB5A, RAB5B, RAB5C, RAB5IF, RAB6A, RAB6B, RAB6C, RAB7A, RAB8A, RAB8B, RAB9A, RAB9B,
RABAC1, RABEP1, RABEP2, RABEPK, RABGAP1, RABGAP1L, RABGEF1, RABGGTA, RABGGTB, RABIF, RABL2A, RABL3, RABL6, RAC1, RAC3, RACGAP1, RAD1, RAD17, RAD18, RAD21, RAD21-AS1, RAD21L1, RAD23A, RAD23B, RAD50,
RAD51, RAD51AP1, RAD51AP2, RAD51B, RAD51D, RAD51L3-RFFL, RAD52, RAD54B, RAD54L, RAD9A, RAD9B, RADIL, RADX, RAE1, RAET1G, RAET1K, RAF1, RAI1, RAI14, RAI2, RALA, RALB, RALBP1, RALGAPA1, RALGAPA2,
RALGAPB, RALGDS, RALGPS1, RALGPS2, RALY, RALYL, RAMAC, RAMP1, RAMP2, RAMP3, RAN, RANBP1, RANBP10, RANBP17, RANBP2, RANBP3, RANBP6, RANBP9, RANGAP1, RANGRF, RAP1A, RAP1B, RAP1GAP, RAP1GDS1, RAP2A,
RAP2B, RAP2C, RAPGEF1, RAPGEF2, RAPGEF3, RAPGEF4, RAPGEF5, RAPGEF6, RAPGEFL1, RAPH1, RARA, RARB, RARG, RARRES1, RARRES2, RARS1, RARS2, RASA1, RASA2, RASA3, RASA4CP, RASAL1, RASAL2, RASD1, RASD2,
RASEF, RASGEF1A, RASGEF1B, RASGEF1C, RASGRF1, RASGRF2, RASGRP1, RASGRP2, RASIP1, RASL10A, RASL10B, RASL11A, RASL11B, RASL12, RASSF1, RASSF10, RASSF2, RASSF3, RASSF4, RASSF5, RASSF6, RASSF7, RASSF8, RAVER1, RAVER2,
RAX, RAX2, RB1, RB1CC1, RBAK, RBAK-RBAKDN, RBBP4, RBBP5, RBBP6, RBBP7, RBBP8, RBBP8NL, RBBP9, RBCK1, RBFA, RBFOX1, RBFOX2, RBIS, RBKS, RBL1, RBL2, RBM10, RBM11, RBM12, RBM12B,
RBM12B-AS1, RBM14, RBM14-RBM4, RBM15, RBM15B, RBM17, RBM18, RBM19, RBM20, RBM22, RBM23, RBM24, RBM25, RBM26, RBM26-AS1, RBM27, RBM28, RBM3, RBM33, RBM34, RBM38, RBM39, RBM4, RBM41, RBM42,
RBM43, RBM45, RBM47, RBM48, RBM4B, RBM5, RBM6, RBM7, RBM8A, RBMS1, RBMS2, RBMS3, RBMX, RBMX2, RBMXL1, RBP1, RBP5, RBP7, RBPJ, RBPJL, RBPMS, RBPMS2, RBSN, RBX1, RC3H2,
RCAN1, RCAN2, RCAN3, RCAN3AS, RCBTB1, RCBTB2, RCC1, RCC2, RCCD1, RCE1, RCHY1, RCL1, RCN1, RCN2, RCN3, RCOR1, RCOR2, RCOR3, RCSD1, RD3, RDH10, RDH11, RDH13, RDH14, RDM1,
RDX, REC8, RECK, RECQL, RECQL4, RECQL5, REEP1, REEP2, REEP3, REEP4, REEP5, REEP6, REL, RELA, RELB, RELCH, RELL1, RELL2, RELN, RELT, REM2, RENBP, REPIN1, REPS1, REPS2,
RER1, RERE, RERG, RESF1, RESP18, REST, RET, RETREG1, RETREG2, RETREG3, RETSAT, REV1, REV3L, REX1BD, REXO1, REXO2, REXO4, RFC1, RFC2, RFC3, RFC4, RFC5, RFESD, RFFL, RFK,
RFNG, RFPL2, RFT1, RFTN1, RFTN2, RFWD3, RFX1, RFX2, RFX3, RFX4, RFX5, RFX6, RFX7, RFX8, RFXANK, RFXAP, RGCC, RGL1, RGL2, RGL3, RGL4, RGMA, RGMB, RGN, RGP1,
RGS10, RGS11, RGS16, RGS17, RGS19, RGS2, RGS22, RGS3, RGS5, RGS6, RGS7, RGS7BP, RGS9, RGS9BP, RHBDD1, RHBDD2, RHBDD3, RHBDF1, RHBDF2, RHBDL1, RHBDL2, RHBDL3, RHBG, RHCG, RHEB,
RHEBL1, RHNO1, RHOA, RHOB, RHOBTB1, RHOBTB3, RHOC, RHOD, RHOF, RHOG, RHOH, RHOJ, RHOQ, RHOT1, RHOT2, RHOV, RHPN1, RHPN1-AS1, RHPN2, RIBC1, RIBC2, RIC1, RIC3, RIC8A, RIC8B,
RICTOR, RIDA, RIF1, RIGI, RIIAD1, RILP, RILPL1, RILPL2, RIMKLA, RIMKLB, RIMOC1, RIMS1, RIMS2, RIMS3, RIMS4, RIN1, RIN3, RING1, RINT1, RIOK1, RIOK2, RIOK3, RIOX1, RIOX2, RIPK2,
RIPK3, RIPK4, RIPOR1, RIPOR2, RIPOR3, RIPPLY2, RIPPLY3, RIT1, RITA1, RLF, RLIG1, RLIM, RMC1, RMDN1, RMDN3, RMI1, RMI2, RMND1, RMND5A, RMND5B, RMP64, RMRP, RMST, RNASE4, RNASE7,
RNASEH1, RNASEH2A, RNASEH2B, RNASEH2C, RNASEK, RNASEK-C17orf49, RNASEL, RNASET2, RND1, RND2, RND3, RNF10, RNF103, RNF103-CHMP3, RNF11, RNF111, RNF113A, RNF114, RNF115, RNF121, RNF122, RNF123, RNF125, RNF126, RNF13,
RNF130, RNF135, RNF138, RNF138P1, RNF139, RNF141, RNF144A, RNF144B, RNF145, RNF146, RNF149, RNF150, RNF152, RNF157, RNF166, RNF167, RNF168, RNF169, RNF170, RNF175, RNF180, RNF181, RNF182, RNF185, RNF187,
RNF19A, RNF19B, RNF2, RNF20, RNF207, RNF208, RNF212, RNF213, RNF214, RNF215, RNF216, RNF216P1, RNF217-AS1, RNF220, RNF224, RNF24, RNF25, RNF26, RNF31, RNF32, RNF32-DT, RNF34, RNF38, RNF39, RNF4,
RNF40, RNF41, RNF43, RNF44, RNF5P1, RNF6, RNF7, RNF8, RNFT1, RNFT2, RNGTT, RNH1, RNLS, RNMT, RNPC3, RNPEP, RNPEPL1, RNPS1, RNU11, RNU12, RNU4ATAC, RNU6ATAC, ROBO1, ROBO2, ROBO3,
ROCK1, ROCK2, ROGDI, ROM1, ROMO1, ROPN1L, ROR1, ROR2, RORA, RORB, RP2, RP9, RP9P, RPA1, RPA2, RPAIN, RPAP1, RPAP2, RPAP3, RPE, RPF1, RPF2, RPGR, RPGRIP1L, RPH3A,
RPIA, RPL10, RPL10A, RPL11, RPL12, RPL13, RPL13A, RPL13AP5, RPL14, RPL15, RPL17, RPL17-C18orf32, RPL18, RPL18A, RPL19, RPL21, RPL21P28, RPL22, RPL22L1, RPL23, RPL23A, RPL23AP53, RPL23AP7, RPL24, RPL26,
RPL26L1, RPL27, RPL27A, RPL28, RPL29, RPL3, RPL30, RPL31, RPL32, RPL32P3, RPL34, RPL35, RPL35A, RPL36, RPL36A, RPL36A-HNRNPH2, RPL36AL, RPL37, RPL37A, RPL38, RPL39, RPL39L, RPL4, RPL41, RPL5,
RPL6, RPL7, RPL7A, RPL7L1, RPL9, RPLP0, RPLP1, RPLP2, RPN1, RPN2, RPP14, RPP25, RPP25L, RPP30, RPP38, RPP38-DT, RPP40, RPPH1, RPRD1A, RPRD1B, RPRD2, RPRM, RPRML, RPS10, RPS10-NUDT3,
RPS11, RPS12, RPS13, RPS14, RPS15, RPS15A, RPS16, RPS19, RPS19BP1, RPS2, RPS20, RPS21, RPS23, RPS24, RPS25, RPS26, RPS27, RPS27A, RPS27L, RPS28, RPS29, RPS2P32, RPS3, RPS3A, RPS4X,
RPS5, RPS6, RPS6KA1, RPS6KA2, RPS6KA3, RPS6KA4, RPS6KA5, RPS6KA6, RPS6KB1, RPS6KB2, RPS6KC1, RPS6KL1, RPS7, RPS8, RPS9, RPSA, RPSA2, RPTOR, RPUSD1, RPUSD2, RPUSD3, RPUSD4, RRAD, RRAGA, RRAGB,
RRAGC, RRAGD, RRAS, RRBP1, RREB1, RRM1, RRM2, RRM2B, RRN3, RRN3P1, RRN3P3, RRP1, RRP12, RRP15, RRP1B, RRP36, RRP7A, RRP7BP, RRP8, RRP9, RRS1, RSAD1, RSBN1, RSBN1L, RSF1,
RSL1D1, RSL24D1, RSPH1, RSPH10B, RSPH10B2, RSPH14, RSPH3, RSPH4A, RSPH6A, RSPH9, RSPO1, RSPO2, RSPO3, RSPO4, RSPRY1, RSRC1, RSRC2, RSRP1, RSU1, RTBDN, RTCA, RTCB, RTEL1, RTEL1-TNFRSF6B, RTF1,
RTF2, RTKN, RTKN2, RTL10, RTL5, RTL6, RTL8A, RTL8B, RTL8C, RTN1, RTN2, RTN3, RTN4, RTN4IP1, RTN4R, RTN4RL1, RTN4RL2, RTRAF, RTTN, RUBCN, RUBCNL, RUFY1, RUFY2, RUFY4, RUMY2,
RUMY4, RUNDC1, RUNDC3A, RUNDC3B, RUNX1T1, RUSC1, RUSC1-AS1, RUSC2, RUSF1, RUVBL1, RUVBL2, RWDD1, RWDD2A, RWDD2B, RWDD3, RWDD4, RXFP3, RXRA, RXRG, RYBP, RYK, RYR1, RYR2, RYR3, S100A1,
S100A10, S100A11, S100A13, S100A14, S100A16, S100A2, S100A4, S100A6, S100PBP, S1PR1, S1PR2, S1PR3, S1PR5, SAA3P, SAAL1, SAC3D1, SACK1B, SACK1D, SACK1E, SACK1F, SACK1G, SACK1H, SACM1L, SACS, SAE1,
SAFB, SAFB2, SALL1, SALL2, SALL3, SALL4, SAMD1, SAMD10, SAMD11, SAMD12, SAMD12-AS1, SAMD13, SAMD14, SAMD15, SAMD4A, SAMD4B, SAMD5, SAMD8, SAMHD1, SAMM50, SAMTOR, SANBR, SAP130, SAP18, SAP25,
SAP30, SAP30BP, SAP30L, SAPCD2, SAR1A, SAR1B, SARAF, SARDH, SARM1, SARNP, SARS1, SARS2, SART1, SART3, SASH1, SASS6, SAT1, SAT2, SATB2, SAV1, SAXO2, SAXO4, SAXO6, SAYSD1, SBDS,
SBDSP1, SBF1, SBF2, SBK1, SBK2, SBNO2, SBSPON, SC5D, SCAF1, SCAF11, SCAF4, SCAF8, SCAI, SCAMP1, SCAMP2, SCAMP3, SCAMP4, SCAMP5, SCAND1, SCAND2P, SCAP, SCARA3, SCARB1, SCARB2, SCARF2,
SCARNA13, SCARNA16, SCARNA17, SCARNA2, SCCPDH, SCD, SCD5, SCFD1, SCFD2, SCG2, SCG3, SCG5, SCGN, SCHIP1, SCIN, SCLT1, SCLY, SCMH1, SCML1, SCML2, SCN1B, SCN2A, SELENOH, SELENOI, SGF29,
SHFL, SHISAL2A, SHISAL2B, SHLD1, SHLD2, SHTN1, SINHCAF, SIRAL1, SIRAL2, SLC33A2, SLC49A3, SLC49A4, SLC60A1, SLC60A2, SLC61A1, SLC66A1, SLC66A1LP, SLC66A2, SLC66A3, SLC67A2, SLC71A1, SLC71A2, SLC71A3P, SLC75A1, SLC9A3-OT1,
SLEAR, SLF1, SLF2, SLIRP-OT1, SLX9, SMIM26, SMIM29, SMIM45, SNHG28, SNHG29, SNHG32, SNORD139, SNU13, SPACA9, SPACDR, SPEN-AS1, SPINDOC, SPMIP4, SPMIP5, SPOUT1, SPRING1, STEEP1, STMP1, STN1, STUM,
SVBP, TAFA2, TAFA3, TAFA4, TAFA5, TAMALIN, TASOR, TASOR2, TEDC1, TEDC2, TEKTIP1, TEKTL1, TENT2, TENT4A, TENT4B, TENT5A, TENT5B, TENT5C, TENT5D, TEPSIN, TESMIN, THAP12, TIMCC, TIMM29, TLCD3A,
TLCD3B, TLNRD1, TMEM121B, TMEM131L, TMEM132E-DT, TMEM250, TMEM266, TMEM267, TMEM268, TMEM272, TMEM277P, TMEM94, TMT1B, TNFRSF10A-DT, TOGARAM1, TOP6BL, TRAPPC14, TRIR, TRMO, TRMT9B, TSLIG2, TSLIG3A, TSLIG3B, TSLIG3C, TSPOAP1,
TWNK, UQCC4, UQCC6, USF3, UTP25, UTP4, VCF1, VCF2, VIRMA, VMA22, VPS26C, VPS35L, VPS50, VSIR, WASHC2A, WASHC2C, WASHC3, WASHC4, WASHC5, WDCP, WDR97, WHRN, XTBD1, YJU2, YJU2B,
YWHAH-AS1, ZBED11, ZBED8L, ZFTA, ZFTRAF1, ZNF22-AS1, ZNF473CR, ZNF875, ZNG1B, ZNG1C, ZNG1E
